GO term: peptidyl-lysine butyrylation
Species: Mus musculus
Database: Gene Ontology annotations
Description: The butyrylation of a lysine residue in a protein. Butyryl is the univalent radical C3H7COO- derived from butyric acid.
Identifier: GO:0140067
Parent terms: is a protein acylation
Aspect: biological process
Evidence codes: IDA direct assay; ISO sequence orthology

Genes annotated directly (1):
- Ep300 (E1A binding protein p300): involved in, IDA PMID:27105113; ISO
